Organism: Homo sapiens
Source: Human Phenotype Ontology gene annotations

Genes with this phenotype in their diseases (5):
- APOE (apolipoprotein E): sea-blue histiocyte syndrome (OMIM:269600, 2/2)
- GLB1 (galactosidase beta 1): GM1 gangliosidosis type 2 (OMIM:230600)
- NPC1 (NPC intracellular cholesterol transporter 1): Niemann-Pick disease, type C1 (OMIM:257220, 4/4)
- NPC2 (NPC intracellular cholesterol transporter 2): Niemann-Pick disease, type C2 (OMIM:607625)
- SMPD1 (sphingomyelin phosphodiesterase 1): Niemann-Pick disease type B (OMIM:607616); Niemann-Pick disease type A (OMIM:257200)

Phenotype: Sea-blue histiocytosis
An abnormality of histiocytes, in which the cells take on a sea blue appearance due to abnormally increased lipid content. Histiocytes are a type of macrophage. Sea-blue histiocytes are typically large macrophages from 20 to 60 micrometers in diameter with a single eccentric nucleus whose cytoplasm if packed with sea-blue or blue-green granules when stained with Wright-Giemsa.
Identifier: HP:0001982
Synonyms: Sea-blue histiocyte
Parent terms: is a Abnormal macrophage morphology
